Gene list: spop
Organism: Homo sapiens
Source: Harmonizome dataset GeneRIF Biological Term Annotations
Set type: biological term
Association: gene-biological term associations from literature-supported statements describing functions of genes
Measurement: association by literature curation
speckle-type POZ protein. This gene encodes a protein that may modulate the transcriptional repression activities of death-associated protein 6 (DAXX), which interacts with histone deacetylase, core histones, and other histone-associated proteins. In mouse, the encoded protein binds to the putative leucine zipper domain of macroH2A1.2, a variant H2A histone that is enriched on inactivated X chromosomes. The BTB/POZ domain of this protein has been shown in other proteins to mediate transcriptional repression and to interact with components of histone deacetylase co-repressor complexes. Alternative splicing of this gene results in multiple transcript variants encoding the same protein. [provided by RefSeq, Jul 2008] (NCBI Entrez Gene Database, 8405)

Genes (8):
AR, CUL3, DAXX, ESR1, MIR145, NCOA3, SPOP, THEMIS
